Organism: Homo sapiens
Source: Harmonizome dataset GO Biological Process Annotations 2015
Set type: biological process

Genes (44):
- TRIM17 (tripartite motif containing 17)
- UBE2D3 (ubiquitin conjugating enzyme E2 D3)
- ERCC8 (ERCC excision repair 8, CSA ubiquitin ligase complex subunit)
- RNF208 (ring finger protein 208)
- UBE2A (ubiquitin conjugating enzyme E2 A)
- LTN1 (listerin E3 ubiquitin protein ligase 1)
- RNF220 (ring finger protein 220)
- RNF4 (ring finger protein 4)
- RNF181 (ring finger protein 181)
- TRIM13 (tripartite motif containing 13)
- RNF187 (ring finger protein 187)
- RNF11 (ring finger protein 11)
- DDB2 (damage specific DNA binding protein 2)
- MARCHF5 (membrane associated ring-CH-type finger 5)
- UHRF2 (ubiquitin like with PHD and ring finger domains 2)
- RNF10 (ring finger protein 10)
- RAG1 (recombination activating 1)
- ASB4 (ankyrin repeat and SOCS box containing 4)
- RNF141 (ring finger protein 141)
- RNF115 (ring finger protein 115)
- STUB1 (STIP1 homology and U-box containing protein 1)
- UHRF1 (ubiquitin like with PHD and ring finger domains 1)
- BRCA1 (BRCA1 DNA repair associated)
- UBE2T (ubiquitin conjugating enzyme E2 T)
- TRAF2 (TNF receptor associated factor 2)
- RNF41 (ring finger protein 41)
- CNOT4 (CCR4-NOT transcription complex subunit 4)
- UBE3A (ubiquitin protein ligase E3A)
- LRSAM1 (leucine rich repeat and sterile alpha motif containing 1)
- RNF133 (ring finger protein 133)
- UBE2B (ubiquitin conjugating enzyme E2 B)
- TRAF6 (TNF receptor associated factor 6)
- TRIM68 (tripartite motif containing 68)
- TRIM71 (tripartite motif containing 71)
- RNF13 (ring finger protein 13)
- TRIM37 (tripartite motif containing 37)
- UBE2D2 (ubiquitin conjugating enzyme E2 D2)
- RNF146 (ring finger protein 146)
- RNF8 (ring finger protein 8)
- BFAR (bifunctional apoptosis regulator)
- TRIM21 (tripartite motif containing 21)
- WWP2 (WW domain containing E3 ubiquitin protein ligase 2)
- PRKN (parkin RBR E3 ubiquitin protein ligase)
- RNF213 (ring finger protein 213)

Gene set: protein autoubiquitination
The ubiquitination by a protein of one or more of its own amino acid residues, or residues on an identical protein. Ubiquitination occurs on the lysine residue by formation of an isopeptide crosslink. (Gene Ontology, GO_0051865)
Link: http://amigo.geneontology.org/amigo/term/GO:0051865
